Organism: Schizosaccharomyces pombe
Source: PomBase single-locus phenotype annotations

Genes whose perturbation gives this phenotype (1):
- plh1 (phospholipid--diacylglycerol acyltransferase Plh1): plh1delta (deletion, Substance quantification) PMID:12963726

Phenotype: decreased triglyceride biosynthetic process
A cellular process phenotype observed in the vegetative growth phase of the life cycle in which triglyceride biosynthesis is decreased.
Identifier: FYPO:0003954
Synonyms: decreased TAG biosynthetic process; decreased triacylglycerol biosynthesis; decreased triacylglycerol biosynthetic process; decreased triglyceride biosynthesis; decreased triglyceride biosynthetic process during vegetative growth; reduced triglyceride biosynthetic process
Parent terms: is a cellular metabolism phenotype during vegetative growth
